Gene set: Vaccinia virus secreted complement-binding protein (gene: C3L)
Species: Homo sapiens
Database: Enrichr library Virus-Host PPI P-HIPSTer 2020
Set type: human proteins that interact, or are predicted to interact, with a virus or viral protein
Resource: http://phipster.org/

Genes (36):
- APP (amyloid beta precursor protein)
- BAG3 (BAG cochaperone 3)
- BRCA1 (BRCA1 DNA repair associated)
- C3 (complement C3)
- C4BPB (complement component 4 binding protein beta)
- CD46 (CD46 molecule)
- CD8A (CD8 subunit alpha)
- CFHR4 (complement factor H related 4)
- CFHR5 (complement factor H related 5)
- CSMD1 (CUB and Sushi multiple domains 1)
- CSMD3 (CUB and Sushi multiple domains 3)
- CTNNB1 (catenin beta 1)
- ELAVL1 (ELAV like RNA binding protein 1)
- F13B (coagulation factor XIII B chain)
- FASLG (Fas ligand)
- FN1 (fibronectin 1)
- GRB2 (growth factor receptor bound protein 2)
- ITGA4 (integrin subunit alpha 4)
- LILRB1 (leukocyte immunoglobulin like receptor B1)
- SELP (selectin P)
- SEZ6L (seizure related 6 homolog like)
- SEZ6L2 (seizure related 6 homolog like 2)
- SFN (stratifin)
- SRC (SRC proto-oncogene, non-receptor tyrosine kinase)
- STAT1 (signal transducer and activator of transcription 1)
- STAT3 (signal transducer and activator of transcription 3)
- SUSD4 (sushi domain containing 4)
- SUSD6 (sushi domain containing 6)
- VARS1 (valyl-tRNA synthetase 1)
- VCAM1 (vascular cell adhesion molecule 1)
- YWHAB (tyrosine 3-monooxygenase/tryptophan 5-monooxygenase activation protein beta)
- YWHAE (tyrosine 3-monooxygenase/tryptophan 5-monooxygenase activation protein epsilon)
- YWHAG (tyrosine 3-monooxygenase/tryptophan 5-monooxygenase activation protein gamma)
- YWHAH (tyrosine 3-monooxygenase/tryptophan 5-monooxygenase activation protein eta)
- YWHAQ (tyrosine 3-monooxygenase/tryptophan 5-monooxygenase activation protein theta)
- YWHAZ (tyrosine 3-monooxygenase/tryptophan 5-monooxygenase activation protein zeta)
